Organism: Homo sapiens
Source: ChEA3 tissue library, hematopoietic
Content: genes co-expressed with the factor in samples of this tissue

Co-expressed genes (300):
LL0XNC01-73E8.1, TRAPPC11, PUDPP2, SH3RF3, WDR36, POLR3H, TPT1P8, CH507-396I9.7, PNPT1, CTU2, RP11-64C12.9, MARF1, RASA1, PIP5K1C, KLKP1, SNN, ZNF605, CT476828.11, CT476828.22, RP13-228J13.10, RP11-548K12.8, RP11-34H11.3, SBDSP1, AL357140.1, RP11-1212A22.8,
LAMTOR5P1, FAM27E2, CTC-398G3.1, CTB-152G17.4, PVRIG2P, SPDYE6, TOMM70, RUFY3, RP5-862P8.3, RP11-160N1.8, RP11-72I8.2, KANSL2, SLTM, RP11-419C5.3, AGPAT2, CARS2, WWOX, METTL16, SLC6A20, OR2T32P, AL355480.1, ME3, UBE3A, SMARCB1, RP11-408E5.8,
CLPTM1LP1, AL358852.1, TMX2-CTNND1, DPPA2P1, KRT18P47, AP000563.2, NOCT, MRPL11, CLK2, BCL2, AC103564.6, RP11-57A19.4, AC090804.1, AC009302.2, RP11-797J4.1, RP11-252A24.8, SCPEP1, RP11-305B6.1, RNF126, NR4A1, ADM5, CD320, PRR34, HACD4, SNAPC3,
RP3-391O22.3, ASZ1, BCL2L2, RASSF1, WWP1, ZNF408, RAF1P1, RXRG, DNTTIP2, GANC, BNIP3P26, KNOP1, MTCO3P9, RP1-206D15.5, DEPP1, CETN2, PPIAP20, RP11-629B11.4, DUTP6, POLRMT, PXK, TSACC, CU104787.1, ZNF189, FAM27E3,
AC019050.1, SGSH, RP11-343C2.9, ACOX2, AIFM2, GRAMD2B, UBE2Q2, UBE2L4, AC010886.2, RP11-640N20.9, TRIM27, AC005363.9, RBMX2P3, RP13-926M18.1, SNRPGP5, EGR3, OR10AA1P, SNX29P1, EGR1, TRAV9-1, RP11-468E2.4, GPR137B, PALB2, SBDS, LACTB,
RP11-478C6.2, EXOGP1, VEZF1, DARS1, ZP2, DDX24, NUP188, CTD-2045M21.1, RP11-641C17.2, TAFA2, SPDYE18, ZNF880, RP11-536C10.13, MED28P1, RBMXP1, EGR2, IER2, RABL6, PGS1, RP11-58C22.1, AC091654.7, DNAJB13, PPIAP9, ACOT4, NANOS1,
LDHA, SLC12A8, PRSS42P, FGB, LYN, NRF1, RP3-347M6.1, NCOR2, PRAF2, CCDC9B, POLRMTP1, MAIP1, OR2A9P, EIF1AXP1, EBF2, ANTXR2, MTCO3P43, KAT8, CHEK1, SERBP1P5, HRH4, CFAP410, XKR9, RPAIN, CELA3A,
TF, KIAA1549, LA16C-60G3.5, HOXB2, MRO, INO80, CLEC4G, ASCC3, MCL1, ZSCAN25, REV1, RP11-291L19.1, RPL7P13, MON1A, RELB, TRA2B, ZNF426, RP11-61N20.3, CDC40, PRAMEF15, TLK1, SDHA, DENND5A, DAGLB, UTP6,
FAM78B, PEX11A, RPL30P10, ATF3, RP3-407E4.3, ZC3H12A, MIDN, RP11-626I20.1, RP11-443B9.1, JUNB, CEBPZOS, GARIN4, NELFB, PGM3, MKRN6P, AARD, RP11-481H12.1, ANKEF1, RP11-47G4.1, CTA-85E5.7, RP11-358N4.5, RP11-529A4.9, CTD-3020H12.3, RP1-85D24.4, RP11-529P9.1,
RP11-983C2.1, RP11-646E18.3, F11, RP11-424I3.1, PGBD4P2, OR7E97P, UBTFL2, SNURFL, MRPS33P2, HPRT1P3, OR4D6, IFNL4P1, IL25, PHB2P1, TRAV11, MTND1P30, RP11-164A6.1, AC005176.3, AL050303.11, PAK1, TNFAIP3, ARMC6, RHBDL2, CKBP1, IFNL3,
RP11-69H7.4, GAPDHP70, CGN, RP3-363L9.1, PRICKLE1, HLA-DQB1, ZSCAN32, OR4A9P, CLEC4GP1, NDUFA3P1, SLCO1B1, RP11-390K5.1, HSPE1P2, PPP1R26P2, PPP1R15A, MBOAT1, AC016908.1, SSU72L2, HCST, CTD-2144E22.11, ATP5PBP7, CASP8, FMO2, EEF1B2P7, KCNK7,
TM2D2, CFAP58, TRAF3, RP11-449H3.1, SNX33P1, AHCYP7, KDELR3, SPDYE15, TRAFD1, OR4Q3, AC005517.3, SPDYE5, SNRPEP5, AC023449.2, AC006445.7, BHLHE40, RPL35AP23, CLUH, PTPN18, CHRNA3, MRPS17, INHBC, RP11-339A11.1, PTGER4, AC009362.2

Transcription factor: EGR4 (early growth response 4)
